Disease: rickets
Species: Mus musculus
Database: Alliance of Genome Resources disease annotations
Description: A bone remodeling disease that has material basis in impaired mineralization or calcification of bones before epiphyseal closure due to deficiency or impaired metabolism of vitamin D, phosphorus or calcium which results in softening and deformity located in bone.
Identifier: DOID:10609
Synonyms: active rickets; rachitis; vitamin D hydroxylation-deficient rickets
Parent terms: is a bone remodeling disease; is a calcium metabolism disease; is a Metabolic Bone Diseases; is a Vitamin D Deficiency
Child terms with annotated genes: vitamin D-dependent rickets (4); osteomalacia (4); renal osteodystrophy (1); Hypophosphatemic Rickets (9)
Evidence codes: IEA electronic annotation; TAS traceable author statement

Associated genes (7):
- Akp3 (alkaline phosphatase 3, intestine, not Mn requiring): implicated via orthology, IEA based on PHO8 (Sce)
- Alpi (alkaline phosphatase, intestinal): implicated via orthology, IEA based on PHO8 (Sce)
- Alpl (alkaline phosphatase, liver/bone/kidney): implicated via orthology, IEA based on PHO8 (Sce)
- Alppl2 (alkaline phosphatase, placental-like 2): implicated via orthology, IEA based on PHO8 (Sce)
- Cyp27b1 (cytochrome P450, family 27, subfamily b, polypeptide 1): implicated, TAS (Cyp27b1<tm1Star>) PMID:12205031; TAS (Cyp27b1<tm1Star>) PMID:11416036; TAS (Cyp27b1<tm1Star>) PMID:11415990; 3 more | implicated via orthology, IEA based on CYP27B1 (Hsa)
- Fam20c (FAM20C, golgi associated secretory pathway kinase): implicated, TAS (Fam20c<tm1.1Cqi>) PMID:22615579
- Vdr (vitamin D (1,25-dihydroxyvitamin D3) receptor): implicated, TAS (Vdr<tm1Ska>) PMID:9241280; TAS (Vdr<tm1Ska>) PMID:10746634; TAS (Vdr<tm1Mbd>) PMID:9275211; 1 more | implicated via orthology, IEA based on VDR (Hsa)

Further genes annotated to more specific terms (11):
- Cyp2r1 (cytochrome P450, family 2, subfamily r, polypeptide 1)
- Pth (parathyroid hormone)
- Dmp1 (dentin matrix protein 1)
- Cyp3a13 (cytochrome P450, family 3, subfamily a, polypeptide 13)
- Clcn5 (chloride channel, voltage-sensitive 5)
- Gy (gyro deletion region)
- Fgf23 (fibroblast growth factor 23)
- Fgf2 (fibroblast growth factor 2)
- Slc34a1 (solute carrier family 34 (sodium phosphate), member 1)
- Slc34a3 (solute carrier family 34 (sodium phosphate), member 3)
- Phex (phosphate regulating endopeptidase homolog, X-linked)
